microRNA set: diacylglycerol binding (GO:0019992)
Species: Mus musculus
Database: miEAA, GO Annotations indirect mature

microRNAs (23):
mmu-miR-1195 mmu-miR-1199-5p mmu-miR-139-5p mmu-miR-141-3p mmu-miR-1896 mmu-miR-19b-3p mmu-miR-200a-3p mmu-miR-290a-5p mmu-miR-292a-5p mmu-miR-297a-5p mmu-miR-298-5p mmu-miR-3082-5p mmu-miR-3087-3p mmu-miR-3089-5p mmu-miR-34b-5p mmu-miR-5135 mmu-miR-693-3p mmu-miR-706 mmu-miR-709 mmu-miR-741-3p mmu-miR-759 mmu-miR-804 mmu-miR-9-5p
